Organism: Candida tropicalis MYA-3404
Source: Gene Ontology annotations
Aspect: molecular function
Evidence codes: IEA electronic annotation

Genes annotated directly (1):
- GPH1: enables, IEA

GO term: glycogen phosphorylase activity
Catalysis of the reaction: glycogen + phosphate = maltodextrin + alpha-D-glucose 1-phosphate.
Identifier: GO:0008184
Parent terms: is a 1,4-alpha-oligoglucan phosphorylase activity
